GO term: spindle
Species: Caenorhabditis elegans
Database: Gene Ontology annotations
Description: The array of microtubules and associated molecules that forms between opposite poles of a eukaryotic cell during mitosis or meiosis and serves to move the duplicated chromosomes apart.
Identifier: GO:0005819
Parent terms: is a intracellular membraneless organelle; part of microtubule cytoskeleton
Child terms with annotated genes: spindle pole (43); aster (17); spindle microtubule (36); spindle midzone (20); mitotic spindle (38); meiotic spindle (10)
Aspect: cellular component
Evidence codes: IBA biological aspect of ancestor; IDA direct assay; IEA electronic annotation; IPI physical interaction

Genes annotated directly (18):
- air-2 (Aurora/IPL1-related protein kinase 2): located in, IDA PMID:10983970; IEA
- aspm-1 (Calponin-homology (CH) domain-containing protein): located in, IDA PMID:19219036
- bmk-1 (Kinesin-like protein): located in, IDA PMID:17580072
- cdc-14 (Tyrosine-protein phosphatase cdc-14): located in, IDA PMID:12213836; IEA
- cyk-4 (Rac GTPase-activating protein 1): located in, IPI PMID:11782313
- dhc-1 (Dynein heavy chain, cytoplasmic): located in, IDA PMID:15616192; IDA PMID:19219036
- dnc-1 (Dynactin subunit 1;Dynein associated protein domain-containing protein): located in, IDA PMID:17947426; IEA
- dyrb-1 (Dynein light chain roadblock): located in, IDA PMID:21173218
- hcp-1 (HoloCentric chromosome binding Protein): located in, IDA PMID:11402064
- jtr-1 (Protein JTB): colocalizes with, IBA | located in, IEA
- klp-19 (Kinesin-like protein klp-19): located in, IDA PMID:15452142; IEA
- lin-5 (Spindle apparatus protein lin-5): located in, IDA PMID:10629219; IDA PMID:19219036; IEA
- mei-1 (Meiotic spindle formation protein mei-1): is active in, IBA | located in, IDA PMID:12781129; IEA
- ooc-5 (Torsin-like protein): located in, IDA PMID:11714689
- ric-8 (Chaperone ric-8;Synembryn;Synembryn-A): located in, IDA PMID:15498497
- sep-1 (Separin homolog sep-1): located in, IDA PMID:20116245; IEA
- tac-1 (Transforming acid coiled-coil-containing protein 1): located in, IDA PMID:12956950
- zen-4 (Kinesin-like protein): located in, IPI PMID:11782313

Genes annotated directly: located in, IEA (27):
ani-1 bir-1 C25H3.14 C25H3.3 cls-2 csc-1 czw-1 flcn-1 gpr-1 gpr-2 hasp-1 ify-1 lem-3 mms-19 paa-1 pie-1 pinn-4 pph-5 rab-11.1 rod-1 sbds-1 ska-1 smo-1 spot-1 top-2
zwl-1 zyg-8

Genes annotated directly: is active in, IBA (5):
klp-7, R07E4.1, spas-1, spd-1, tbg-1

Complexes and other annotated entities (1):
- Central spindlin complex: located in, IPI PMID:11782313

Further genes annotated to more specific terms (56):
- tpxl-1 (TPX2 domain-containing protein)
- ebp-3 (EB1 C-terminal domain-containing protein)
- elp-1 (Echinoderm microtubule-associated protein-like elp-1;HELP domain-containing protein)
- tbb-1 (Tubulin beta chain)
- ubxn-2 (SEP domain-containing protein;UBX domain-containing protein;UBX domain-containing protein 2)
- kbp-2 (Mediator of RNA polymerase II transcription subunit 21)
- mop-25.2 (MO25-like protein 2)
- cls-3 (Protein CLASP-3)
- pph-6 (Serine/threonine-protein phosphatase 6 catalytic subunit)
- plk-2 (Serine/threonine-protein kinase plk-2)
- spdl-1 (Spindly-like protein spdl-1)
- chc-1 (putative clathrin heavy chain 1)
- F54A3.2 (TOG domain-containing protein)
- kbp-1 (KNL (kinetochore null) Binding Protein)
- F33H2.6 (Regulator of microtubule dynamics protein 1)
- tbb-2 (Tubulin beta-2 chain)
- C54G6.2 (C-CAP/cofactor C-like domain-containing protein;TBCC domain-containing protein 1)
- rmd-1 (Regulator of microtubule dynamics protein 1)
- plk-3 (Serine/threonine-protein kinase plk-3)
- rec-8 (Meiotic recombination protein rec-8)
- pam-1 (Puromycin-sensitive aminopeptidase)
- lis-1 (Lissencephaly-1 homolog)
- mei-2 (Meiotic spindle formation protein 2)
- mis-12 (uncharacterized protein)
- dyn-1 (Dynamin)
- ebp-2 (Calponin homology domain-containing protein)
- csnk-1 (Casein kinase I gamma)
- cls-1 (Protein CLASP-1)
- mbk-2 (Dual specificity tyrosine-phosphorylation-regulated kinase mbk-2)
- saps-1 (Serine/threonine-protein phosphatase 6 regulatory subunit)
- C16C8.18 (Tetratricopeptide repeat protein)
- maph-9 (Protein maph-9)
- dnc-2 (putative dynactin subunit 2)
- plk-1 (Serine/threonine-protein kinase plk-1)
- ebp-1 (microtubule End Binding Protein)
- evl-20 (ADP-ribosylation factor-like protein 2)
- rmd-2 (TPR_REGION domain-containing protein)
- klp-15 (Kinesin motor domain-containing protein)
- zyg-9 (Zygote defective protein 9)
- pals-37 (Protein containing ALS2cr12 (ALS2CR12) signature)
- efhc-1 (DM10 domain-containing protein)
- klp-18 (Kinesin motor domain-containing protein)
- gip-1 (Gamma tubulin complex component protein N-terminal domain-containing protein;Gamma-tubulin complex component)
- bir-2 (Baculoviral IAP repeat-containing protein bir-2)
- top-1 (DNA topoisomerase 1)
- air-1 (Aurora kinase)
- rpn-2 (26S proteasome non-ATPase regulatory subunit 1)
- ZK430.5 (separase)
- cmd-1 (Calmodulin;EF-hand domain-containing protein)
- rmd-3 (Regulator of microtubule dynamics protein 1)
- nmy-2 (Myosin-11)
- sup-35 (Regulator of microtubule dynamics protein 1)
- wdr-62 (Cep57 centrosome microtubule-binding domain-containing protein;Protein kinase domain-containing protein;WD Repeat protein;WD_REPEATS_REGION domain-containing protein)
- rmd-6 (Regulator of microtubule dynamics protein 1)
- car-1 (Protein LSM14 homolog car-1)
- knl-3 (Kinetochore NuLl)
